microRNA set: SQSTM1
Species: Homo sapiens
Database: miEAA, NPInter mature

microRNAs (35):
hsa-miR-1231 hsa-miR-135a-5p hsa-miR-135b-3p hsa-miR-1827 hsa-miR-18a-3p hsa-miR-18b-3p hsa-miR-193a-3p hsa-miR-193b-3p hsa-miR-19a-3p hsa-miR-19b-1-5p hsa-miR-19b-2-5p hsa-miR-205-3p hsa-miR-28-3p hsa-miR-3064-3p hsa-miR-31-3p hsa-miR-3184-5p hsa-miR-329-3p hsa-miR-339-3p hsa-miR-412-3p hsa-miR-423-3p hsa-miR-4261 hsa-miR-4264 hsa-miR-4276 hsa-miR-4287 hsa-miR-4311
hsa-miR-497-3p hsa-miR-541-3p hsa-miR-570-3p hsa-miR-627-5p hsa-miR-645 hsa-miR-650 hsa-miR-654-3p hsa-miR-708-3p hsa-miR-769-3p hsa-miR-877-3p
